Relations of Homo sapiens RPS2P32 in curated interaction databases, through Pathway Commons

RPS2P32 interacts with IVL (BioGRID) [PMID 33961781]; LCN2 (BioGRID) [PMID 33961781]; PPP2R5D (BioGRID) [PMID 33961781]; PSME3IP1 (BioGRID) [PMID 33961781]; PSMG3 (BioGRID) [PMID 33961781]; PSMG4 (BioGRID) [PMID 33961781]; PTBP3 (BioGRID) [PMID 33961781]; RBM14 (BioGRID) [PMID 33961781]; RNF123 (BioGRID) [PMID 33961781]; SERPINA3 (BioGRID) [PMID 33961781]; SERPINB3 (BioGRID) [PMID 33961781]; SERPINB4 (BioGRID) [PMID 33961781]; UBAC1 (BioGRID) [PMID 33961781]; ZNF318 (BioGRID) [PMID 33961781].